Compound: Pargyline hydrochloride
Species: Homo sapiens
Database: DSigDB
Evidence: approved drug, PubChem bioassay activity

Targets (4):
- ABCB1 (ATP binding cassette subfamily B member 1)
- DRD2 (dopamine receptor D2)
- MAOA (monoamine oxidase A)
- MAOB (monoamine oxidase B)
